Organism: Homo sapiens
Source: Rat Genome Database disease ontology annotations
Evidence codes: IAGP association of genotype and phenotype

Genes annotated directly (1):
- CALR3 (calreticulin 3): IAGP from ClinVar PMID:25741868; IAGP from ClinVar PMID:28492532

Disease: FAMILIAL HYPERTROPHIC CARDIOMYOPATHY 19
Identifier: DOID:9001172
Synonyms: cardiomyopathy familial hypertrophic 19; CMH19
Parent terms: is a familial hypertrophic cardiomyopathy
